Organism: Homo sapiens
Source: TransmiR v3, ChIP-seq

Level 1: binding at a predicted promoter (8):
hsa-mir-615, hsa-mir-7-3, hsa-mir-1302-10, hsa-mir-4485, hsa-mir-4793, hsa-mir-626, hsa-mir-6859-2, hsa-mir-12136

Level 2: binding at a promoter supported by high-throughput data (7):
hsa-mir-6859-3, hsa-mir-4512, hsa-mir-33a, hsa-mir-6889, hsa-mir-548h-3, hsa-mir-1296, hsa-mir-2909

Transcription factor: ZSCAN30 (zinc finger and SCAN domain containing 30)
